Organism: Mus musculus
Source: TransmiR v3, ChIP-seq

Level 1: binding at a predicted promoter (21):
mmu-mir-1901, mmu-mir-101c, mmu-mir-8119, mmu-mir-6981, mmu-mir-6896, mmu-mir-29b-2, mmu-mir-6962, mmu-mir-8112, mmu-mir-5103, mmu-mir-698, mmu-mir-7031, mmu-mir-7011, mmu-mir-130c, mmu-mir-6980, mmu-mir-5130, mmu-mir-6974, mmu-mir-1942, mmu-mir-7081, mmu-mir-3473e, mmu-mir-7059, mmu-mir-29c

Level 2: binding at a promoter supported by high-throughput data (2):
mmu-mir-5107 mmu-mir-702

Transcription factor: Nfatc2 (nuclear factor of activated T cells, cytoplasmic, calcineurin dependent 2)
